microRNA set: NONHSAG042683
Species: Homo sapiens
Database: miEAA, NPInter mature

microRNAs (11):
- hsa-miR-543
- hsa-miR-377-3p
- hsa-miR-329-3p
- hsa-miR-296-3p
- hsa-miR-200a-5p
- hsa-miR-140-3p
- hsa-miR-362-5p
- hsa-miR-323a-3p
- hsa-miR-141-3p
- hsa-miR-335-3p
- hsa-miR-503-3p
